# sphingolipid biosynthetic process (GO:0030148)

Organism: Caenorhabditis elegans
Source: WormEnrichr library GO Biological Process 2018
Set type: genes annotated to a Gene Ontology biological process

Genes (26):
- asm-1 (Sphingomyelin phosphodiesterase 1)
- asm-2 (Sphingomyelin phosphodiesterase 2)
- asm-3 (Putative sphingomyelin phosphodiesterase asm-3;Sphingomyelin phosphodiesterase)
- bre-3 (Beta-1,4-mannosyltransferase bre-3)
- elo-1 (Long chain fatty acid elongase 1)
- elo-2 (Long chain fatty acid elongase 2)
- elo-3 (Putative fatty acid elongase 3)
- elo-4 (Putative fatty acid elongase 4)
- elo-5 (Long chain fatty acid elongase 5)
- elo-6 (Long chain fatty acid elongase 6)
- elo-7 (Elongation of very long chain fatty acids protein)
- elo-8 (Elongation of very long chain fatty acids protein;Very-long-chain 3-oxoacyl-CoA synthase)
- elo-9 (Elongation of very long chain fatty acids protein)
- F33D4.4 (Putative sphingolipid delta(4)-desaturase)
- F53B1.2 (Sphingomyelin synthase-related 1)
- hpo-8 (Very-long-chain (3R)-3-hydroxyacyl-CoA dehydratase hpo-8)
- hyl-1 (Ceramide synthase hyl-1;TLC domain-containing protein)
- hyl-2 (Ceramide synthase hyl-2)
- lagr-1 (putative ceramide synthase lagr-1)
- R10E4.9 (Very-long-chain (3R)-3-hydroxyacyl-CoA dehydratase)
- sms-1 (Phosphatidylcholine:ceramide cholinephosphotransferase 1)
- sms-2 (Phosphatidylcholine:ceramide cholinephosphotransferase 2)
- sms-3 (Putative phosphatidylcholine:ceramide cholinephosphotransferase 3;Sphingomyelin synthase-like domain-containing protein)
- sms-5 (Sphingomyelin synthase-related 2)
- ttm-5 (Putative sphingolipid delta(4)-desaturase/C4-monooxygenase)
- Y37E11AM.3 (3-dehydrosphinganine reductase;3-ketodihydrosphingosine reductase)
